# Uniparental disomy, paternal, chromosome 14

Organism: Homo sapiens
Source: DisGeNET, all sources
Class: Disease or Syndrome

Score 0.3 or more (3):
DLK1 MEG3 RTL1

Score below 0.1, mostly text-mined (4):
- WDR20 (WD repeat domain 20)
- DIO3 (iodothyronine deiodinase 3)
- UROD (uroporphyrinogen decarboxylase)
- MEG8 (maternally expressed 8, small nucleolar RNA host gene)

UMLS: C1842466
